DisGeNET Gene-Disease Associations
Organism: Homo sapiens
Source: Harmonizome
Gene-disease associations sourced from curated repositories, GWAS catalogues, animal models and the scientific literature

DOCK8 (Anal Canal Squamous Carcinoma)
HBB (Beta-Thalassemia)
MT-ND3, MT-ND4, MT-ND6, MT-ND1 (Leber Optic Atrophy And Dystonia)
GATA3, PDE6B, TST (Tuberculin (Skin Test) Positive)
DICER1 (Sarcoma Of Peritoneum)
FBXO7, HAMP, P2RX1 (Regenerative Anemia)
MGMT, XAF1 (Mgmt-Methylated Glioblastoma)
PIK3CA (Macrodactyly; Significant increase in the length and girth of most or all of a digit compared to its contralateral digit (if unaffected) or compared to what would be expected for age/body build. The increased girth is accompanied by an increase in the dorso-ventral dimension AND the lateral dimension of the digit. (Human Phenotype Ontology, HP_0004099))
LAMTOR2 (Primary Immunodeficiency Syndrome Due To P14 Deficiency)
NR2E3 (Goldmann-Favre Syndrome (Disorder))
HP, PIEZO1 (Exercise-Induced Hemolysis; A form of hemolytic anemia that can be triggered by exertion. (Human Phenotype Ontology, HP_0005535))
STAR, STAT6, VEGFA (Sclerosing Stromal Tumor)
IL1RN, TARS1 (Myositis, Proliferative)
APOBEC3B, ELK3, EPHB1, SLC6A2, TP53 (Neuroendocrine Tumor G2 (Net G2))
HRAS (Milia, Multiple Eruptive)
BCL2, KRT20, MS4A1 (Sigmoid Polyp)
NOTCH1, TBX20 (Right Hypoplastic Heart Syndrome)
PHGDH, PSAT1 (Phosphoserine Aminotransferase Deficiency)
FTL (Cavitation Of The Basal Ganglia; The formation of small cavities in the tissue of the basal ganglia. (Human Phenotype Ontology, HP_0007007))
PMP22 (Chromosome 17, Trisomy 17P)
CALCR, CALR, SLC6A8 (Accelerated Idioventricular Rhythm)
PADI3, PAX9, TGM3 (Trichodysplasia)
ETV6 (Infantile Fibromatosis)
TSPO, WDR13 (Ulceration Of Colon)
NUCB1 (Incipient Cataract)
PRKAR1A (Myxoid Subcutaneous Tumors)
VHL (Stress Polycythemia)
ELANE (Cyclic Hematopoesis)
FLT3, GATA1, PTPN11 (Neonatal Leukaemia)
ADCY5, HTT, NKX2-1 (Chorea, Benign Familial)
